Organism: Homo sapiens
Source: ChEA3 tissue library, muscle
Content: genes co-expressed with the factor in samples of this tissue

Co-expressed genes (300):
SLC39A2 HOXD12 ENTPD3 RSPO2 RSPO4 GGT1 LRFN5 EVX2 PRAC2 HOXA13 ST6GALNAC3 ADAMTS20 CTAGE3P GPR20 ATP7B GFRA3 SST HOXD11 KCNQ2 EFNA2 FLT1 MDK ABCA4 IL2RB FIGNL2
AFAP1L2 PCDH17 HTR1E ARSI TBX4 PITX2 DLGAP3 HOXD9 GALNT8 TTLL6 LIN28A LIMD2 ELOVL2 RP11-84C10.1 H2AJ SULT1C4 CELSR3 ENTREP2 SEZ6L LY6G6D DRD2 IGDCC3 KDR RP11-393M18.5 PMP22
CRB2 AKAP4 IQGAP2 PRAC1 LCN9 LINGO1 SULT4A1 MERTK SLC22A2 URAD TLX1 SALL4 NUDT10 UNC5C TEK CPNE8 FGFR2 GUCA1A HS3ST3B1 TMEM63C REN FREM1 C2CD4C TSHZ1 AC009014.3
APCDD1 RP11-736N17.11 L1CAM LIN28B SEZ6L2 RP11-3L10.3 PALM3 NUAK2 KIF26A CNTFR ARHGEF3 PDZD4 HOXB8 MCHR1 FAM163B NDUFB4P11 STRA6 ELFN1 LRP4 RBP3 BAMBI TMEM278 FSCN1 SLC37A1 SYT10
ARID3A DAMA-236L13.19 SELENOV TMEM88 PFN1P9 EBPL CCDC33 NID2 SH3BP1 NR0B1 GULP1 EGFLAM PAX2 SLC22A3 MBNL3 HOXD10 NFKB2 FERD3L RPL29P19 BAHCC1 CD83 DRD4 APBA2 B4GALNT4 NRP2
ATP12A HOXB13 OGFRL1 LRRC3 DNMT3B PABPC1L2B MDFI RPP25 AC243790.1 MEIS3P2 CYB5A CLIP2 AC012512.1 IGLON5 GNG13 PRMT2IP TPBGL CPXM1 CXCL14 TIAM1 CDX2 HMGA2 RNASEH1P1 WDR86 UNC5A
BATF3 EGFL6 FKBP10 EBI3 LUM CARD11 JAKMIP1 SPATA31E1 SMCO3 SALL3 PRPH TMEFF1 TLE3 PELI1 DLK2 CRHBP SARM1 RP11-350D17.3 TUBB2B KIF5C LTB CHSY3 KLF2P1 NPY NAT2
SPINDOC CTD-2105E13.6 CYP2A13 TRIM71 DPY19L3 COL3A1 LRRN2 NECAB2 ZNF469 PARD6G SP6 COL26A1 IGF2BP1 IGFBP3 MCRIP2P1 LAMC3 TBXT ISM1 AC009133.22 CHST2 CDC42EP5 DLG4 TMEM190 TNFAIP2 KRT127P
DADB-110M10.7 XXBAC-BPG32J3.19 SERPINH1 EFNB1 FBN3 MICU3 PLPPR5 DSC2 SSC4D PGGHG TAFA5 HUNK ERLEC1P1 TTLL8 NPY1R SLC16A9 HIC2 CRMP1 CCDC184 HSP90B1 MAGED4B RASGEF1A FGFBP3 LSM7 LPAR2
RP1-85D24.1 TEX13B MEST ARHGEF16 TBX3 LINGO2 LRRC75B DIO3 ARFGAP1 C1QTNF6 TRAF4 GPR63 RP13-726E6.2 TDO2 SLC7A3 P3H1 PCDH19 ATF3 ARSL FAM171A1 CDH24 COL5A1 SERPINB9 DKKL1 AC243734.1
HOXA11 NBPF8 GNG8 BCRP3 TTLL4 N4BP2 NME4 DSG2 ASPHD1 SRC RP11-1053O12.1 PITX1 TSPAN18 TGFBR3 RP11-478H13.4 FOXP4 SLC2A6 CTBP2 INPP5F RPRM ZDHHC22 P4HB LEF1 TVP23C-CDRT4 TENM4
CSRNP1 OR52K3P SPTBN2 FABP5 GPR19 HPSE2 ITM2C E2F5 RELB SEPTIN6 COL18A1 COL27A1 SSX4 SSX4B SERP1 TNFRSF9 HNRNPA1 NLGN4X PRR5 DPPA2 NFKBIZ COLEC12 SNX18P4 RAC3 GBGT1

Transcription factor: EVX1 (even-skipped homeobox 1)
